GO term: aminopeptidase activity
Species: Pseudomonas aeruginosa PAO1
Database: Gene Ontology annotations
Description: Catalysis of the hydrolysis of a single N-terminal amino acid residue from a polypeptide chain.
Identifier: GO:0004177
Parent terms: is a exopeptidase activity
Child terms with annotated genes: initiator methionyl aminopeptidase activity (2); alanyl aminopeptidase activity (1); metalloaminopeptidase activity (7)
Aspect: molecular function
Evidence codes: EXP inferred from experiment; IBA biological aspect of ancestor; IDA direct assay; IEA electronic annotation; IMP mutant phenotype

Genes annotated directly (7):
- PA5080 (prolyl aminopeptidase): enables, IEA; IBA
- pepP (aminopeptidase): enables, IEA; IBA
- PA4030 (hypothetical protein): enables, IBA
- pepA (leucyl aminopeptidase): enables, IEA; IBA
- PA1486 (hypothetical protein): enables, IDA PMID:23728237; IBA
- PA0328 (hypothetical protein): enables, IMP PMID:22927813
- PA2939 (aminopeptidase): enables, EXP PMID:11533066; IEA

Genes annotated directly: enables, IEA (5):
map, PA2172, PA2748, PA3247, pepN

Further genes annotated to more specific terms (1):
- PA4498 (metallopeptidase)
